# rhabdomyosarcoma

Organism: Xenopus tropicalis
Source: Alliance of Genome Resources disease annotations
Evidence codes: IEA electronic annotation

A skeletal muscle cancer that arise from skeletal muscle progenitors.

Associated genes (1):
- cad (carbamoyl-phosphate synthetase 2, aspartate transcarbamylase, and dihydroorotase): marker via orthology, IEA based on Cad (Rno)

Further genes annotated to more specific terms (5):
- dicer1 (dicer 1, ribonuclease III)
- foxo1 (forkhead box O1)
- pax3 (paired box 3)
- pax7 (paired box 7)
- slc67a1 (solute carrier family 67 member 1)

Identifier: DOID:3247
Synonyms: rhabdomyosarcomas
Parent terms: is a skeletal muscle cancer
Child terms with annotated genes: embryonal rhabdomyosarcoma (2); alveolar rhabdomyosarcoma (3)
